LCORL (ligand dependent nuclear receptor corepressor like)
Homo sapiens, TFLink, small- and large-scale evidence

Targets (394):
KAT14, SSBP1, EIF2D, PPFIBP2, LGALS1, MLXIPL, SMG8, KLHL9, PLBD2, HPF1, SYT12, MBTPS2, ZNF530, CANT1, FNDC3A, CCDC191, SALL1, FAM20B, TTC3, ARVCF, NSD2, METTL2A, TYW3, ATP8B3, CASP9,
ZNF175, ZNF695, ST3GAL2, SH2D4A, RPS6KC1, NDRG2, SACM1L, EEF1D, TTC4, ERGIC2, TMPRSS6, KDSR, ARNT, B3GNT2, DOCK7, ZNF827, CAPN10, GRAMD2B, EML1, NR2F1, PLD3, SNRPB, IGF1R, TPRKB, FRMD4B,
ST14, PRPSAP2, FMO1, FUT5, BABAM1, AMACR, DHPS, TBC1D10B, RXRB, PDLIM1, ADH4, PCBP2, INHBE, UBE2B, SAA4, TMEM18, RPL35A, RIMOC1, CLPX, STN1, ZNF280A, CMTM8, HPCAL1, IRX3, ALKBH3,
PIGP, MRPL46, HECTD1, DNAAF10, F12, SEH1L, C19orf47, MOK, FAM107B, UGT2B4, CPAP, PIM1, TMEM123, CREBZF, ZNF326, MRPL27, TENT2, PPARD, HSPB1, SLC7A7, NGEF, NFIA, HERC5, RPF1, PDK4,
PGGT1B, HGD, SLC16A5, CCAR2, USF1, SRPK1, YBX3, RIPOR1, METTL2B, NFIL3, RASA2, PRRC2B, HMG20A, ALDOC, COX16, ZBTB38, GNB5, SRSF5, KPNA1, ADAR, FGD2, DCDC2, SDHAF2, PRKCE, FNIP2,
CRYZ, CYP4F12, TMA16, OXA1L, NCOR2, VWA7, CBX4, AJUBA, CNDP2, HPR, TAF2, HNMT, CLASP1, EMC2, ATOSB, SPRED1, CNGB1, GUCD1, TADA1, SOAT1, HSP90AB1, RACGAP1, CHMP4A, MDH1, GOSR2,
SLCO4A1, TLK2, SLC13A3, DRC9, PLEKHB1, HIF1AN, ZNF419, BPHL, VPS72, USP47, UBE2Q1, MTX3, CYP20A1, MRPL52, RIC1, ATP5MC1, TM9SF4, SLC25A32, GPR155, FEM1A, FAXDC2, PDK2, PTDSS2, MIS12, VCP,
PNKD, CCAR1, RORC, KLHDC3, LYZ, RBM15, MPP2, HMGN3, FAAP20, ZNF12, SHLD1, CHN2, RPL37A, KCNJ11, NCOA7, ARHGEF10L, MTAP, LZTFL1, RIN1, EXOSC5, PSME3IP1, KCTD1, THBS4, ATAD2, PLEKHM1,
TNPO2, MSL1, TMEM33, SFSWAP, MASP1, IFI44L, SLC7A2, CDKL3, CPD, TSLIG3B, MYL12B, EME1, PROX2, PSMD1, TK1, FKSG59, SLC33A1, MEF2A, MBLAC1, QTRT2, RC3H2, RCL1, GABARAP, C2, AHSG,
NAA80, ACSL6, ITM2C, UBLCP1, EFHB, MAPKAPK3, USP54, MYL11, SLC45A4, SNRPA, TSPAN4, PEAK1, DGCR8, RAB37, AIDA, RAPGEF6, FRAS1, FGF1, CD5, SOX6, PSMB6, ACAA1, DICER1, DIS3L, SCAP,
CLTA, MYCBP2, ABCC11, WDPCP, RSPRY1, GRK6, SLC22A9, GPR35, CNOT10, KLHL12, CAMK2N1, POR, HOXD11, RGS20, ZFY, EIF3H, RAB5A, CFI, ETDC, ARSF, PSMB5, ROCK2, SMG7, SNRPD3, GCHFR,
PKM, SH3RF1, STKLD1, TNS1, ISLR2, PHLDB1, ACTN1, CYP4F3, NFIC, HOXC5, CIITA, SLCO2B1, CCDC59, RAB26, GTPBP2, PIPOX, CDC27, HPDL, ALAS1, CTSB, TFG, ARID4A, CHST4, TTC22, MEA1,
KAT5, NDEL1, CUL5, UBA5, TTPAL, PPARGC1A, AHR, FAM221A, WDR36, ACTMAP, BROX, FGA, FN1, CPSF7, ENO3, NCAPH, GABRE, HACL2, CAMK1, GLA, RASSF4, PICALM, CEP112, FBXO44, PGAP1,
DVL2, UTRN, DCHS2, C19orf48P, METTL25, ZNF721, HPN, CLCNKB, LCA5, PDGFRB, NUP155, MRPL17, PNO1, AHNAK, ERBB3, SPACA7, CLDN19, CA1, PROZ, HNRNPH2, DERL2, OSBPL9, BCKDHA, B4GALT3, BAZ2A,
SCD, OS9, DNAJC16, IL1RN, TFCP2, RBM41, DCAF13, PPP1R9A, AMPD2, CEPT1, RMI2, CCT2, SLC44A1, TRDMT1, NT5DC3, CLCN5, BAX, TMCC1, HYAL3, LCNL1, ILF3, LYSMD3, APP, IQGAP2, AP2A2,
CBFA2T2, MTMR9, PTRH1, SPRED2, SLC5A5, MBNL3, SERPINA11, RFFL, FCER2, TRAF2, SMG6, GNB2, ATP2B4, ZNF689, FGD4, TAF1, SNRPB2, API5, RPRD1B
